SOX10 (SRY-box transcription factor 10)
Homo sapiens, ChEA3, ARCHS4 co-expression library

Content: the 300 genes whose expression follows the factor's most closely across public RNA-seq samples

Co-expressed genes (300):
COL9A3, MMP17, CNTN6, PLOD3, PMEL, PLXNB3, MFSD12, CADM4, ST3GAL4, CSPG4, LZTS1, MIA, CABLES1, CLCN7, CDK2, TBC1D16, PYGB, BIRC7, S100A1, MELTF, GAS7, EXTL1, UCN2, COL22A1, ERBB3,
LIMS2, MITF, HMG20B, SERPINE2, IGSF8, BACE2, DCT, LOXL3, L1CAM, SLC45A2, FOXD3, ZCCHC24, MAGEA4, ITPKB, RAI1, LGI3, TTYH3, INTS1, OLIG2, SLC4A2, OLIG1, APOD, MICAL3, TFAP2A, TTYH2,
DAAM2, TYRP1, VAT1, GPR17, SDC3, PCDHGC3, ATP1A1, ARHGEF11, CDK18, CNP, CYGB, LZTS2, OCA2, PLXNA1, SELENON, PLEKHB1, FMN1, NBL1, TNR, MCAM, ABCA2, LGALS3BP, S100B, TIMP2, RNF144A,
RTKN, PLEKHA4, SCD5, MTCL2, HR, GPRC5B, MCF2L, AEBP1, MBP, MLANA, LTBP3, SEMA3B, HIPK2, FRG2DP, SLC23A2, FARP2, KIRREL1, ATN1, MMP15, KCNAB2, NLGN2, SEPTIN8, MTSS2, ABR, SOX8,
IRS2, MEGF8, GPNMB, LMTK1, BCAN, MAP3K11, ABCB5, GALNT2, ACAP3, ZC3H7B, CENPB, MYO5A, IGSF3, ARFGAP1, PMP22, IL13RA2, OAF, PRKCSH, STK32A, SASH1, CLSTN1, GIPC1, PLEKHH1, CIC, SCUBE2,
SLC1A4, SIRT2, GIT1, FAM167B, RHBDF1, DAG1, SLC22A17, CHPF, HAPLN2, SPRY4, BCAS1, GPR143, HSF4, PLP1, ARNT2, SHISA4, SCARF2, FMNL2, CDH19, SBF1, TOM1L2, INPPL1, SORT1, SYDE1, TUBB4A,
AGAP3, NRBP2, ERF, NGFR, CTSF, PTPRS, SCRIB, KCNIP3, TPPP, CARNS1, AFAP1L2, DNAJB2, PHLDB1, COL11A1, CERCAM, GLMP, EPN2, NACC2, PTPN23, RAB38, MYO10, SLC16A6, ADGRB1, SEPTIN4, TNK2,
B3GAT1, MGAT5B, CRTAP, MYRF, SCRG1, SEPTIN9, GPAT4, SLC6A8, PAQR6, MAPK8IP3, MEGF11, CYTH3, ITM2C, ETV5, UGT8, TNS2, ZDHHC8, WWTR1, TMEM94, ITPK1, BRSK1, PCDH15, RXRG, APP, FAIM2,
TYR, MOBP, LAMC1, VGF, APLP1, SCAF1, FAM168A, COL20A1, OBSL1, KCNJ10, GGT7, MED15, HIP1R, KAT2B, CASKIN2, MAPK8IP1, ADORA1, NLGN3, MAGEA2B, KRTAP19-1, CIT, TRIB2, KIAA0930, RAB7A, PDZD2,
P2RX7, PIK3R2, METRN, PLXNB1, ASPNAT, TGFA, ATP13A2, PPFIBP1, PLEKHM2, LRRC4B, ZNF512B, CA10, PRR18, FKBP10, SIRPA, CSPG5, CSRP1, WDR81, NCDN, MARCKSL1, PDZRN3, MAN2A2, HTRA1, CNTNAP1, STXBP1,
MAG, MOG, TNPO2, GABBR1, TMEM235, PDE1C, GBA1, EFHD1, SNX8, SLC24A5, TNFRSF14, TMEM184B, CBX3P7, H1-9P, HMCN1, NCS1, SPOCK1, LLGL1, NAV2, ARHGAP39, BTBD2, GDI1, SNPH, MAGEA12, GNAO1,
TP53INP2, ROPN1B, MPRIP, SHISA7, TAFA5, PRRC2A, ADAM23, MTURN, HCN2, CT45A1, EVI5L, PKD1, MAGEC2, NDRG2, ZNF358, TNS3, MAGEA11, EDNRB, SH3PXD2A, NRSN2, PLCG1, SYNGR1, TMEM201, ARF3, IRF2BP1
